# oxidoreductase activity, acting on NAD(P)H, oxygen as acceptor

Organism: Arabidopsis thaliana
Source: Gene Ontology annotations
Aspect: molecular function
Evidence codes: IBA biological aspect of ancestor; IDA direct assay; IEA electronic annotation

Catalysis of an oxidation-reduction (redox) reaction in which NADH or NADPH acts as a hydrogen or electron donor and reduces an oxygen molecule.

Genes annotated directly (1):
- AT4G39230 (NmrA-like negative transcriptional regulator family protein): enables, IDA PMID:26601823; IBA

Genes annotated directly: enables, IEA (10):
- RBOHB (respiratory burst oxidase-like protein)
- AT5G60010 (ferric reductase-like transmembrane component family protein)
- RBOHD (respiratory burst oxidase homologue D)
- RHD2 (NADPH/respiratory burst oxidase protein D)
- AT3G45810 (ferric reductase-like transmembrane component family protein)
- AT1G19230 (Riboflavin synthase-like superfamily protein)
- RBOHA (respiratory burst oxidase homolog A)
- AT4G11230 (Riboflavin synthase-like superfamily protein)
- RBOH F (respiratory burst oxidase protein F)
- AT4G25090 (Riboflavin synthase-like superfamily protein)

Genes annotated directly: enables, IBA (6):
- AT1G75280 (NmrA-like negative transcriptional regulator family protein)
- AT1G75290 (NAD(P)-binding Rossmann-fold superfamily protein)
- AT1G75300 (NmrA-like negative transcriptional regulator family protein)
- AT4G34540 (NmrA-like negative transcriptional regulator family protein)
- PRR1 (pinoresinol reductase 1)
- PRR2 (pinoresinol reductase 2)

Further genes annotated to more specific terms (6):
AOX1C, IM, AOX1A, AOX1B, AOX2, AOX1D

Identifier: GO:0050664
Parent terms: is a oxidoreductase activity, acting on NAD(P)H
Child terms with annotated genes: NAD(P)H oxidase H2O2-forming activity (10); superoxide-generating NAD(P)H oxidase activity (7)
